Curated Gene Ontology annotations of one organism
Evidence codes: ISS sequence or structural similarity

removal of superoxide radicals (biological process, GO:0019430)
- MB (Myoglobin): involved in, ISS

nitrite reductase activity (molecular function, GO:0098809)
- MB: enables, ISS

oxygen carrier activity (molecular function, GO:0005344)
- MB: enables, ISS

peroxidase activity (molecular function, GO:0004601)
- MB: enables, ISS

sarcoplasm (cellular component, GO:0016528)
- MB: located in, ISS

Organism: Varanus varius
